# epiboly involved in gastrulation with mouth forming second

Organism: Bos taurus
Source: Gene Ontology annotations
Aspect: biological process
Evidence codes: IEA electronic annotation

The expansion of one cell sheet over other cells involved in deuterostomic gastrulation.

Genes annotated directly (1):
- MEGF8 (multiple EGF like domains 8): involved in, IEA

Identifier: GO:0055113
Parent terms: is a embryonic morphogenesis; is a epiboly; part of gastrulation with mouth forming second
